Compounds and their targets, Probes & Drugs
Organism: Homo sapiens

PD168142: CDK14 (covalent)
PD168144: CDK14 (covalent)
PD168146: CDK14 (covalent)
PD168148: CDK14 (covalent)
PD168047: CDK14 (covalent; biochemical pActivity 5.77); CDK2 (biochemical pActivity 7.82); CDK16 (biochemical pActivity 6.32)
PD168096: CDK14 (covalent; biochemical pActivity 6.0)
PD168089: CDK14 (covalent; biochemical pActivity 6.08); CCNY (biochemical pActivity 6.08)
PD167828: CDK14 (covalent; biochemical pActivity 6.24); CCNY (biochemical pActivity 6.24)
PD168025: CDK14 (covalent; biochemical pActivity 6.4); CCNY (biochemical pActivity 6.4)
PD168166: CDK14 (covalent; biochemical pActivity 6.5); CCNY (biochemical pActivity 6.5)
PD167807: CDK14 (covalent; biochemical pActivity 6.51); CCNY (biochemical pActivity 6.51)
PD168104: CDK14 (covalent; biochemical pActivity 6.51); CCNY (biochemical pActivity 6.51)
PD168150: CDK14 (covalent; biochemical pActivity 6.55)
PD168027: CDK14 (covalent; biochemical pActivity 6.68); CCNY (biochemical pActivity 6.68)
PD168051: CDK14 (covalent; biochemical pActivity 6.74); CCNY (biochemical pActivity 6.74)
PD168108: CDK14 (covalent; biochemical pActivity 6.81); CCNY (biochemical pActivity 6.81)
PD167836: CDK14 (covalent; biochemical pActivity 6.82); CCNY (biochemical pActivity 6.82)
PD167787: CDK14 (covalent; biochemical pActivity 6.93); CCNY (biochemical pActivity 6.93)
PD168045: CDK14 (covalent; biochemical pActivity 7.06); CCNY (biochemical pActivity 7.06)
PD168078: CDK14 (covalent; biochemical pActivity 7.21); CCNY (biochemical pActivity 7.21)
PD168164: CDK14 (covalent; biochemical pActivity 7.32); CCNY (biochemical pActivity 7.32)
PD168110: CDK14 (covalent; biochemical pActivity 7.35); CCNY (biochemical pActivity 7.35)
PD135262: CDK14 (covalent; biochemical pActivity 7.4)
PD168072: CDK14 (covalent; biochemical pActivity 7.85); CCNY (biochemical pActivity 7.85)
PD168070: CDK14 (covalent; biochemical pActivity 8.0); CCNY (biochemical pActivity 8.0)
PD168160: CDK14 (covalent; biochemical pActivity 8.19); CCNY (biochemical pActivity 8.19)
PD168168: CDK14 (covalent; biochemical pActivity 8.52; cellular pActivity 6.0); CCNY (biochemical pActivity 8.52)
PD167846: CDK14 (covalent; biochemical pActivity 8.52; cellular pActivity 7.3); CCNY (biochemical pActivity 8.52)
PD168156: CDK14 (covalent; biochemical pActivity 8.8); CCNY (biochemical pActivity 8.8)
PD168082: CDK14 (covalent; biochemical pActivity 9.05; cellular pActivity 6.0)
PD168158: CDK14 (covalent; biochemical pActivity 9.4); CCNY (biochemical pActivity 9.4)
PD168076: CDK14 (covalent; cellular pActivity 6.3)
NS-1608: CDK19 (biochemical pActivity 4.7); NTRK1 (biochemical pActivity 5.0)
WAY-320509: CDK19 (biochemical pActivity 4.82); CDK8 (biochemical pActivity 4.82)
JH-VIII-49: CDK19 (inhibitor; biochemical pActivity 8.1); CDK8 (inhibitor; biochemical pActivity 7.8)
CDK8/19-IN-51: CDK19 (inhibitor; biochemical pActivity 8.25); CDK8 (inhibitor; biochemical pActivity 8.29; cellular pActivity 8.14); CCNC (biochemical pActivity 8.62)
CDK2 PROTAC 37: CDK2 (binding agent)
PD005092: CDK2 (biochemical pActivity 4.33)
ARISTOLOCHIC ACID C: CDK2 (biochemical pActivity 4.52)
PD007801: CDK2 (biochemical pActivity 4.6)
